Organism: Drosophila melanogaster
Source: TransmiR v3, ChIP-seq

Level 1: binding at a predicted promoter (144):
dme-bantam, dme-let-7, dme-mir-10, dme-mir-100, dme-mir-1000, dme-mir-1001, dme-mir-1003, dme-mir-1004, dme-mir-1005, dme-mir-1006, dme-mir-1007, dme-mir-1009, dme-mir-1010, dme-mir-1012, dme-mir-1013, dme-mir-1015, dme-mir-1017, dme-mir-10404, dme-mir-11, dme-mir-11182, dme-mir-12, dme-mir-124, dme-mir-125, dme-mir-13b-2, dme-mir-14,
dme-mir-190, dme-mir-193, dme-mir-2280, dme-mir-2281, dme-mir-2282, dme-mir-2283, dme-mir-2489, dme-mir-2492, dme-mir-2493, dme-mir-2494, dme-mir-2495, dme-mir-2497, dme-mir-2498, dme-mir-2500, dme-mir-2535b, dme-mir-275, dme-mir-276a, dme-mir-276b, dme-mir-278, dme-mir-279, dme-mir-281-1, dme-mir-281-2, dme-mir-283, dme-mir-284, dme-mir-287,
dme-mir-2a-1, dme-mir-2a-2, dme-mir-2b-1, dme-mir-2b-2, dme-mir-303, dme-mir-304, dme-mir-305, dme-mir-306, dme-mir-307a, dme-mir-308, dme-mir-310, dme-mir-311, dme-mir-312, dme-mir-313, dme-mir-318, dme-mir-33, dme-mir-3641, dme-mir-3642, dme-mir-3643, dme-mir-3644, dme-mir-3645, dme-mir-4910, dme-mir-4911, dme-mir-4912, dme-mir-4913,
dme-mir-4914, dme-mir-4918, dme-mir-4919, dme-mir-4940, dme-mir-4943, dme-mir-4944, dme-mir-4948, dme-mir-4949, dme-mir-4951, dme-mir-4952, dme-mir-4953, dme-mir-4954, dme-mir-4956, dme-mir-4957, dme-mir-4958, dme-mir-4960, dme-mir-4961, dme-mir-4962, dme-mir-4965, dme-mir-4967, dme-mir-4968, dme-mir-4969, dme-mir-4970, dme-mir-4971, dme-mir-4974,
dme-mir-4975, dme-mir-4977, dme-mir-4978, dme-mir-4980, dme-mir-4981, dme-mir-4982, dme-mir-4984, dme-mir-4985, dme-mir-4987, dme-mir-7, dme-mir-79, dme-mir-87, dme-mir-932, dme-mir-9370, dme-mir-9371, dme-mir-9372, dme-mir-9374, dme-mir-9375, dme-mir-9377, dme-mir-9378, dme-mir-9379, dme-mir-9380, dme-mir-9382, dme-mir-9383, dme-mir-9384,
dme-mir-965, dme-mir-966, dme-mir-967, dme-mir-970, dme-mir-971, dme-mir-980, dme-mir-982, dme-mir-987, dme-mir-988, dme-mir-990, dme-mir-991, dme-mir-992, dme-mir-994, dme-mir-995, dme-mir-996, dme-mir-998, dme-mir-999, dme-mir-9b, dme-mir-9c

Transcription factor: HDAC1 (Histone deacetylase 1)
